Organism: Homo sapiens
Source: Harmonizome dataset GWASdb SNP-Phenotype Associations
Set type: phenotype
Association: gene-phenotype associations by manual GWAS curation
Measurement: genetic association by data aggregation from genome-wide association and other genetic association studies

Genes (26):
- PTK2 (protein tyrosine kinase 2)
- CHSY1 (chondroitin sulfate synthase 1)
- CFB (complement factor B)
- HLA-DRA (major histocompatibility complex, class II, DR alpha)
- TDRKH (tudor and KH domain containing)
- TSBP1 (testis expressed basic protein 1)
- FAT1 (FAT atypical cadherin 1)
- NALF1 (NALCN channel auxiliary factor 1)
- BTNL2 (butyrophilin like 2)
- MOBP (myelin associated oligodendrocyte basic protein)
- SOX5 (SRY-box transcription factor 5)
- LOC100289473 (cytoskeleton associated protein 2-like pseudogene)
- PTPRD (protein tyrosine phosphatase receptor type D)
- GALNT12 (polypeptide N-acetylgalactosaminyltransferase 12)
- SLCO5A1 (solute carrier organic anion transporter family member 5A1)
- MARCO (macrophage receptor with collagenous structure)
- ESR2 (estrogen receptor 2)
- ANAPC4 (anaphase promoting complex subunit 4)
- ASTN2 (astrotactin 2)
- NOTCH4 (notch receptor 4)
- AOX2P (aldehyde oxidase 2, pseudogene)
- DNAH10 (dynein axonemal heavy chain 10)
- OR56A4 (olfactory receptor family 56 subfamily A member 4)
- PHF2P1 (PHD finger protein 2 pseudogene 1)
- LHFPL3 (LHFPL tetraspan subfamily member 3)
- TSNARE1 (t-SNARE domain containing 1)

Gene set: azoospermia
A condition of suboptimal concentration of SPERMATOZOA in the ejaculated SEMEN to ensure successful FERTILIZATION of an OVUM. In humans, oligospermia is defined as a sperm count below 20 million per milliliter semen. (Experimental Factor Ontology, EFO_0000279)
Link: http://jjwanglab.org/gwasdb/gwasdb2/gwasdb2/go_trait/HP:0000027
